# chondroma

Organism: Homo sapiens
Source: Harmonizome dataset DISEASES Text-mining Gene-Disease Association Evidence Scores
Set type: disease
Association: gene-disease associations from automated text-mining of biomedical literature
Measurement: association by text-mining

A cell type benign neoplasm that is a cartilaginous tumor encapsulated with a lobular growing pattern. (Human Disease Ontology, DOID_2602)

Genes (40):
- PDGFRA (platelet derived growth factor receptor alpha)
- SDHB (succinate dehydrogenase complex iron sulfur subunit B)
- LHFPL6 (LHFPL tetraspan subfamily member 6)
- TSPAN31 (tetraspanin 31)
- LPP (LIM domain containing preferred translocation partner in lipoma)
- ANO1 (anoctamin 1)
- HMGA2 (high mobility group AT-hook 2)
- ZBTB7A (zinc finger and BTB domain containing 7A)
- SDHC (succinate dehydrogenase complex subunit C)
- HOPX (HOP homeobox)
- FRY (FRY microtubule binding protein)
- SDHD (succinate dehydrogenase complex subunit D)
- FXYD1 (FXYD domain containing ion transport regulator 1)
- KIT (KIT proto-oncogene, receptor tyrosine kinase)
- PGLS (6-phosphogluconolactonase)
- EBF1 (EBF transcription factor 1)
- SETD1A (SET domain containing 1A, histone lysine methyltransferase)
- SDHA (succinate dehydrogenase complex flavoprotein subunit A)
- MTAP (methylthioadenosine phosphorylase)
- NFIB (nuclear factor I B)
- IL1R1 (interleukin 1 receptor type 1)
- AURKA (aurora kinase A)
- FBN2 (fibrillin 2)
- SFTPD (surfactant protein D)
- HSPA8 (heat shock protein family A (Hsp70) member 8)
- CD34 (CD34 molecule)
- MDM2 (MDM2 proto-oncogene)
- COL2A1 (collagen type II alpha 1 chain)
- DDIT3 (DNA damage inducible transcript 3)
- CD55 (CD55 molecule (Cromer blood group))
- MKI67 (marker of proliferation Ki-67)
- NT5E (5'-nucleotidase ecto)
- FUS (FUS DNA/RNA binding protein)
- PTHLH (parathyroid hormone like hormone)
- CTNNB1 (catenin beta 1)
- EWSR1 (EWS RNA binding protein 1)
- IDH1 (isocitrate dehydrogenase (NADP(+)) 1)
- BCL2L11 (BCL2 like 11)
- PIK3CA (phosphatidylinositol-4,5-bisphosphate 3-kinase catalytic subunit alpha)
- GUSB (glucuronidase beta)
